Relations of Homo sapiens MAP3K8 in curated interaction databases, through Pathway Commons

MAP3K8 interacts with ACTL6A (IntAct) [PMID 14743216]; ACY3 (IntAct/BioGRID) [PMID 21988832]; AKT1 (BioGRID/HPRD) [PMID 12138205]; BMPR2 (HPRD) [PMID 15188402]; CALM2 (IntAct) [PMID 14743216]; CD40 (BioGRID/HPRD) [PMID 15670770]; CDC37 (IntAct) [PMID 25036637]; CHUK (BioGRID/HPRD) [PMID 10072079, 14743216]; CLTC (IntAct) [PMID 14743216]; DDX3X (HPRD) [PMID 14743216]; DSP (IntAct) [PMID 14743216]; EEF1A2 (IntAct) [PMID 14743216]; EPPK1 (IntAct) [PMID 14743216]; FKBP5 (IntAct) [PMID 25036637]; FKBPL (IntAct) [PMID 25036637]; GLG1 (HPRD) [PMID 14743216]; GTF2I (HPRD) [PMID 14743216]; HMGCS1 (BioGRID) [PMID 19953087]; HSP90AA1 (IntAct/BioGRID) [PMID 14743216, 22939624, 25036637]; HSP90AB1 (IntAct) [PMID 14743216, 22939624]; HSPA1L (IntAct) [PMID 14743216]; HSPA5 (IntAct) [PMID 14743216]; HSPA8 (IntAct) [PMID 14743216]; HSPA9 (IntAct) [PMID 14743216]; IKBKG (HPRD) [PMID 14743216].
MAP3K8 interacts with KSR2 (BioGRID) [PMID 12975377]; LGALS3BP (IntAct) [PMID 14743216]; MAP2K1 (IntAct/BioGRID) [PMID 8631303, 12832462, 16291755]; MAP2K4 (BioGRID/HPRD) [PMID 8631303]; MAP3K14 (BioGRID/HPRD) [PMID 10072079, 18439422]; NFKB1 (IntAct/DIP/BioGRID/HPRD) [PMID 9950430, 12832462, 14743216, 15169888, 16291755, 21988832 and 4 more]; NFKB2 (IntAct/DIP/BioGRID/HPRD) [PMID 14743216, 25852190]; NFKBIA (HPRD) [PMID 14743216]; NFKBIB (HPRD) [PMID 14743216]; PAPOLA (HPRD) [PMID 14743216]; PFKL (IntAct) [PMID 14743216]; PIN1 (IntAct) [PMID 24265246]; REL (IntAct/DIP/BioGRID/HPRD) [PMID 9950430, 14743216]; RELA (IntAct/DIP/BioGRID/HPRD) [PMID 9950430, 14743216, 25331947, 25852190, 29084252]; RELB (HPRD) [PMID 14743216]; RIPK1 (BioGRID/HPRD) [PMID 16291755]; RPL30 (HPRD) [PMID 14743216]; RPL6 (HPRD) [PMID 14743216]; RPS13 (HPRD) [PMID 14743216]; RUVBL1 (IntAct) [PMID 14743216]; SPTBN1 (IntAct) [PMID 14743216]; STIP1 (IntAct/BioGRID) [PMID 21988832]; SUGT1 (IntAct) [PMID 25036637]; TAB2 (BioGRID) [PMID 15670770]; TNIP2 (IntAct/DIP/BioGRID/HPRD) [PMID 14743216, 15169888, 25852190, 29084252].
MAP3K8 interacts with TRAF2 (BioGRID/HPRD) [PMID 11932422, 15670770]; TRAF6 (BioGRID/HPRD) [PMID 15670770]; TUBA3C (IntAct) [PMID 14743216]; TUBA3D (IntAct) [PMID 14743216]; TUBB (IntAct) [PMID 14743216]; TUBB4A (IntAct) [PMID 14743216]; XPO1 (BioGRID) [PMID 26673895].
MAP3K8 is in a complex with CHUK (CORUM) [PMID 14743216]; DDX3X (CORUM) [PMID 14743216]; GLG1 (CORUM) [PMID 14743216]; GTF2I (CORUM) [PMID 14743216]; IKBKG (CORUM) [PMID 14743216]; NFKB1 (CORUM) [PMID 14743216, 15169888]; NFKB2 (CORUM) [PMID 14743216]; NFKBIA (CORUM) [PMID 14743216]; NFKBIB (CORUM) [PMID 14743216]; PAPOLA (CORUM) [PMID 14743216]; REL (CORUM) [PMID 14743216]; RELA (CORUM) [PMID 14743216]; RELB (CORUM) [PMID 14743216]; RPL30 (CORUM) [PMID 14743216]; RPL6 (CORUM) [PMID 14743216]; RPS13 (CORUM) [PMID 14743216]; TNIP2 (CORUM) [PMID 14743216, 15169888].